Organism: Homo sapiens
Source: Human Reference Atlas ASCT+B tables
Organ: bonemarrow pelvis
References: DOI: 10.1016/j.exphem.2018.09.004

Gene markers (4):
IGHM, PAX5, CD19, IGHD

Protein markers (4):
- CD10+
- CD127-
- CD19+
- CD34-

Cell type: precursor B cell (pre B cell), bonemarrow pelvis
Located in: Bone marrow
